Relations of Homo sapiens SERPINB4 in curated interaction databases, through Pathway Commons

SERPINB4 interacts with ACAD9 (IntAct/BioGRID) [PMID 28514442, 33961781]; AGPAT1 (BioGRID) [PMID 33961781]; AIFM1 (BioGRID) [PMID 33961781]; ANKK1 (BioGRID) [PMID 33961781]; APTX (BioGRID) [PMID 33961781]; ASCC1 (IntAct/BioGRID) [PMID 28514442, 33961781]; ASCL1 (BioGRID) [PMID 33961781]; ATP6AP2 (BioGRID) [PMID 33961781]; BMX (IntAct/BioGRID) [PMID 32707033]; BPHL (BioGRID) [PMID 33961781]; BTRC (IntAct/BioGRID) [PMID 19615732]; C18orf21 (BioGRID) [PMID 33961781]; C1orf35 (BioGRID) [PMID 33961781]; CCDC92 (IntAct/BioGRID) [PMID 26186194, 28514442, 33961781]; CCNC (BioGRID) [PMID 33961781]; CCNYL1 (IntAct/BioGRID) [PMID 28514442, 33961781]; CCR1 (BioGRID) [PMID 33961781]; CDK11A (BioGRID) [PMID 33961781]; CDK15 (IntAct/BioGRID) [PMID 28514442, 33961781]; CERS3 (BioGRID) [PMID 33961781]; CHMP3 (BioGRID) [PMID 33961781]; COA5 (BioGRID) [PMID 33961781]; COPS5 (IntAct/BioGRID) [PMID 21145461]; CSK (IntAct/BioGRID) [PMID 32707033]; CTSG (BioGRID) [PMID 12949073].
SERPINB4 interacts with CTSS (HPRD) [PMID 10852705]; CUL2 (IntAct/BioGRID) [PMID 21145461]; CUL5 (IntAct/BioGRID) [PMID 21145461]; CX3CL1 (BioGRID) [PMID 33961781]; CYP3A5 (IntAct/BioGRID) [PMID 28514442, 33961781]; DAB2 (IntAct/BioGRID) [PMID 28514442]; DDX19B (IntAct/BioGRID) [PMID 26186194, 28514442]; DDX24 (BioGRID) [PMID 35864588]; DESI1 (BioGRID) [PMID 33961781]; DKK2 (BioGRID) [PMID 33961781]; DPPA4 (BioGRID) [PMID 33961781]; EBF2 (BioGRID) [PMID 33961781]; EEF1A2 (BioGRID) [PMID 33961781]; EGFR (IntAct/BioGRID) [PMID 24189400]; ELAC2 (BioGRID) [PMID 33961781]; EMC4 (BioGRID) [PMID 33961781]; ERCC3 (BioGRID) [PMID 33961781]; ESR1 (IntAct/BioGRID) [PMID 21182205]; ESR2 (BioGRID) [PMID 29509190]; ESRRB (BioGRID) [PMID 33961781]; FAM227B (BioGRID) [PMID 33961781]; FANCD2 (BioGRID) [PMID 31180492]; FBXO44 (BioGRID) [PMID 33961781]; FCRL5 (IntAct/BioGRID) [PMID 28514442]; FLYWCH2 (BioGRID) [PMID 33961781].
SERPINB4 interacts with FMNL2 (BioGRID) [PMID 33961781]; FMOD (BioGRID) [PMID 33961781]; FNDC5 (BioGRID) [PMID 33961781]; FRMD1 (IntAct/BioGRID) [PMID 28514442]; FTH1 (IntAct/BioGRID) [PMID 28514442, 33961781]; FUNDC2 (BioGRID) [PMID 33961781]; GABARAPL1 (IntAct) [PMID 20562859]; GABPA (BioGRID) [PMID 33961781]; GBA1LP (BioGRID) [PMID 33961781]; GOT1 (BioGRID) [PMID 33961781]; GPN1 (BioGRID) [PMID 33961781]; GPR18 (IntAct/BioGRID) [PMID 26186194, 28514442, 33961781]; GRK4 (BioGRID) [PMID 33961781]; GSK3B (IntAct/BioGRID) [PMID 30824926]; GUCY1A1 (BioGRID) [PMID 33961781]; H2AB1 (BioGRID) [PMID 33961781]; HCN1 (BioGRID) [PMID 33961781]; HLA-DPA1 (IntAct/BioGRID) [PMID 26186194, 28514442, 33961781]; HOXD10 (IntAct/BioGRID) [PMID 26186194, 28514442, 33961781]; IL18 (IntAct/BioGRID) [PMID 28514442, 33961781]; INSC (BioGRID) [PMID 33961781]; ITGA9 (IntAct/BioGRID) [PMID 28514442, 33961781]; ITLN2 (BioGRID) [PMID 33961781]; KIR3DS1 (IntAct/BioGRID) [PMID 26186194, 28514442, 33961781]; KLHL11 (BioGRID) [PMID 33961781].
SERPINB4 interacts with L2HGDH (IntAct/BioGRID) [PMID 28514442]; LGALS7 (BioGRID) [PMID 24981860]; LGALS7B (BioGRID) [PMID 24981860]; LRRC10 (BioGRID) [PMID 33961781]; LRRN3 (IntAct/BioGRID) [PMID 28514442]; MAP2K6 (IntAct/BioGRID) [PMID 32707033]; MAPK6 (IntAct/BioGRID) [PMID 28514442]; MAPK8 (BioGRID) [PMID 16549498]; MARK3 (IntAct/BioGRID) [PMID 32707033]; MAST1 (IntAct/BioGRID) [PMID 32707033]; MAU2 (BioGRID) [PMID 31010829]; MBD4 (BioGRID) [PMID 33961781]; MBNL1 (BioGRID) [PMID 33961781]; MED24 (BioGRID) [PMID 33961781]; METTL13 (IntAct/BioGRID) [PMID 26186194, 28514442, 33961781]; MIP (BioGRID) [PMID 33961781]; MKI67 (IntAct/BioGRID) [PMID 26949251]; MMRN1 (IntAct/BioGRID) [PMID 28514442]; MOGAT3 (BioGRID) [PMID 33961781]; MPI (IntAct/BioGRID) [PMID 28514442, 33961781]; MRPL38 (IntAct/BioGRID) [PMID 28514442, 33961781]; MRPL39 (BioGRID) [PMID 33961781]; MYC (BioGRID) [PMID 29467282]; MYCBPAP (BioGRID) [PMID 33961781]; NDST2 (BioGRID) [PMID 33961781].
SERPINB4 interacts with NDUFS5 (BioGRID) [PMID 33961781]; NEK8 (IntAct/BioGRID) [PMID 32707033]; NMB (BioGRID) [PMID 33961781]; NPPA (IntAct/BioGRID) [PMID 28514442, 33961781]; NPTN (BioGRID) [PMID 33961781]; NRSN1 (BioGRID) [PMID 33961781]; NUDT3 (BioGRID) [PMID 33961781]; OR13C3 (BioGRID) [PMID 33961781]; OR2A4 (BioGRID) [PMID 33961781]; PCP4 (BioGRID) [PMID 33961781]; PDE4DIP (IntAct/BioGRID) [PMID 28514442, 33961781]; PDIA3 (BioGRID) [PMID 33961781]; PDILT (BioGRID) [PMID 33961781]; PFDN5 (BioGRID) [PMID 33961781]; PHAF1 (IntAct/BioGRID) [PMID 26186194, 28514442, 33961781]; PHF11 (BioGRID) [PMID 33961781]; PIGT (BioGRID) [PMID 33961781]; PINK1 (IntAct/BioGRID) [PMID 32707033, 33961781]; PKD2L2 (IntAct/BioGRID) [PMID 28514442]; PKN2 (IntAct/BioGRID) [PMID 32707033]; PLAC8L1 (BioGRID) [PMID 33961781]; POLL (IntAct/BioGRID) [PMID 28514442, 33961781]; POU3F3 (BioGRID) [PMID 33961781]; PPM1E (IntAct/BioGRID) [PMID 28514442, 33961781]; PPP2R2B (BioGRID) [PMID 33961781].
SERPINB4 interacts with PRSS16 (BioGRID) [PMID 33961781]; PTDSS1 (BioGRID) [PMID 33961781]; RAB11A (BioGRID) [PMID 33961781]; RASSF9 (IntAct/BioGRID) [PMID 24366813]; RHBDD1 (BioGRID) [PMID 33961781]; RIPPLY3 (BioGRID) [PMID 33961781]; RNF115 (BioGRID) [PMID 33961781]; RNF25 (IntAct/BioGRID) [PMID 28514442, 33961781]; RNLS (IntAct) [PMID 30456273]; RPS2P32 (BioGRID) [PMID 33961781]; RTCA (BioGRID) [PMID 33961781]; S100A7 (BioGRID) [PMID 24981860]; S100A8 (BioGRID) [PMID 24981860]; S100A9 (BioGRID) [PMID 24981860]; SARAF (BioGRID) [PMID 33961781]; SCGB1D1 (BioGRID) [PMID 33961781]; SERPINB3 (IntAct/BioGRID) [PMID 24981860, 26186194, 28514442, 33961781]; SFMBT1 (IntAct/BioGRID) [PMID 24981860]; SH2D3A (BioGRID) [PMID 33961781]; SINHCAF (IntAct/BioGRID) [PMID 28514442, 33961781]; SIRT1 (BioGRID) [PMID 23382074]; SKI (BioGRID) [PMID 33961781]; SLC25A6 (BioGRID) [PMID 33961781]; SLC37A4 (BioGRID) [PMID 33961781]; SLX4 (IntAct) [PMID 19596235].
SERPINB4 interacts with SPRR2D (BioGRID) [PMID 24981860]; SPTB (BioGRID) [PMID 33961781]; SRRT (BioGRID) [PMID 33961781]; SSBP2 (BioGRID) [PMID 33961781]; SSUH2 (BioGRID) [PMID 33961781]; ST6GALNAC6 (BioGRID) [PMID 33961781]; ST7 (BioGRID) [PMID 33961781]; STARD13 (IntAct/BioGRID) [PMID 28514442, 33961781]; STK11 (BioGRID) [PMID 33961781]; STK35 (IntAct/BioGRID) [PMID 32707033]; STX17 (BioGRID) [PMID 33961781]; SUSD3 (IntAct/BioGRID) [PMID 26186194, 28514442, 33961781]; TANK (IntAct/BioGRID) [PMID 30561431]; TBC1D22B (IntAct/BioGRID) [PMID 28514442, 33961781]; TEFM (BioGRID) [PMID 33961781]; THAP10 (BioGRID) [PMID 33961781]; TNIP1 (BioGRID) [PMID 36898370]; TREX2 (BioGRID) [PMID 33961781]; TSPAN6 (BioGRID) [PMID 33961781]; UBAC2 (BioGRID) [PMID 33961781]; UBE2U (BioGRID) [PMID 33961781]; UCP2 (IntAct/BioGRID) [PMID 26186194, 28514442, 33961781]; UGT1A10 (IntAct/BioGRID) [PMID 26186194, 28514442, 33961781]; UPK1A (BioGRID) [PMID 33961781]; UPRT (IntAct/BioGRID) [PMID 28514442, 33961781].
SERPINB4 interacts with USF2 (IntAct/BioGRID) [PMID 17353931]; YES1 (IntAct/BioGRID) [PMID 32707033]; YJU2 (IntAct/BioGRID) [PMID 26186194, 28514442, 33961781]; ZDHHC6 (BioGRID) [PMID 33961781]; ZFAND4 (IntAct/BioGRID) [PMID 28514442, 33961781]; ZFPL1 (BioGRID) [PMID 33961781]; ZIC1 (IntAct/BioGRID) [PMID 28514442, 33961781]; ZNF154 (BioGRID) [PMID 33961781]; ZNF354C (IntAct/BioGRID) [PMID 28514442, 33961781]; ZNF550 (BioGRID) [PMID 33961781]; ZNF674 (BioGRID) [PMID 33961781]; ZSCAN20 (IntAct/BioGRID) [PMID 26186194, 28514442, 33961781].